Organism: Mus musculus
Source: Enrichr library ENCODE Histone Modifications 2015
Set type: genes marked by a histone modification in a cell type, from ChIP-seq
Resource: http://genome.ucsc.edu/ENCODE/downloads.html

Genes (1999):
1110019D14Rik, 1110036E04Rik, 1110046J04Rik, 1110059G10Rik, 1110065P20Rik, 1300002E11Rik, 1700017J07Rik, 1700028D13Rik, 1700034P13Rik, 1700055C04Rik, 1700084E18Rik, 1700125G02Rik, 1810014B01Rik, 1810034E14Rik, 1810062O18Rik, 2010320M18Rik, 2210408F21Rik, 2310001H17Rik, 2310034G01Rik, 2310061I04Rik, 2310069G16Rik, 2410002F23Rik, 2410137M14Rik, 2610028E06Rik, 2610035F20Rik,
2610206C17Rik, 2610306M01Rik, 2610307P16Rik, 2610524H06Rik, 2810001G20Rik, 2810405F15Rik, 2810433D01Rik, 2900076A07Rik, 3010001F23Rik, 3110040N11Rik, 4921536K21Rik, 4930429B21Rik, 4930447C04Rik, 4930453N24Rik, 4930478L05Rik, 4930503L19Rik, 4930509E16Rik, 4930511A02Rik, 4930520O04Rik, 4930524B15Rik, 4931408D14Rik, 4933405D12Rik, 4933421O10Rik, Grp, 9430038I01Rik,
9430091E24Rik, 9530051G07Rik, 9530059O14Rik, 9530080O11Rik, A630066F11Rik, A630072M18Rik, A730056A06Rik, AA388235, AA414768, AA465934, Aadat, Aak1, Aatk, Abcb10, Abcb4, Abcc6, Abcc9, Abcd2, Abcg3, Abhd14a, Abhd4, Abhd8, Abi2, Acads, Acbd3,
Acd, Ache, Ackr3, Aco1, Acot12, Acot2, Acot4, Acox1, Acrbp, Actn3, Acyp2, Adad1, Adam12, Adam2, Adam30, Adamts3, Adamts5, Adamtsl4, Adamtsl5, Adcy9, Adgb, Adgra1, Adgrg2, Adgrg5, Ado,
Adra1b, Adra1d, Adra2a, Adra2b, Adrb2, AF357399, Afdn, Agbl5, Aggf1, Ago2, Ago4, AI118078, AI317395, AI597479, AI847159, AI854517, Ak3, Akap11, Akap5, Akap9, Akt1, Alas1, Aldh16a1, Aldh5a1, Aldoa,
Alg3, Alk, Alkbh8, Als2cl, Amn1, Anapc15, Ang, Ank, Ank1, Ankef1, Ankib1, Ankrd13c, Ankrd17, Ankrd29, Ankrd60, Anks3, Anks6, Antkmt, Ap1b1, Ap1m2, Ap2b1, Ap3b1, Ap3b2, Ap5z1, Apba1,
Apbb1, Apbb1ip, Apln, Apob, Apobec3, Aqp6, Arap3, Arb2a, Arf6, Arfgef3, Arfip1, Arfrp1, Arg2, Arhgap18, Arhgap27os3, Arhgap35, Arhgap42, Arhgap9, Arhgdia, Arhgef1, Arhgef12, Arhgef16, Arhgef19, Arhgef26, Arhgef7,
Arid3c, Arid5b, Arih2, Arl1, Arl14epl, Arl4a, Arl4d, Arl6ip6, Armc2, Armc5, Armc9, Arnt2, Arpin, Art5, Asic1, Bnc1, Asnsd1, Atcayos, Atf1, Atf6, Atg9b, Atn1, Atp12a, Atp5mg, Atp5pb,
Atp6v0c, Atp6v1c2, Atp6v1h, Atp7b, Atraid, Atrip, Atrn, Atrnl1, Atxn7l2, AU021063, AU041133, Aup1, Aurkaip1, AW146154, AW551984, Axl, B230208H11Rik, B230217C12Rik, B230312C02Rik, B3galnt1, B3gat3, B3GNT1, B3gnt8, B4galt5, B4galt7,
Bace2, Barx2, Batf3, BC003331, BC029722, BC030336, BC048403, BC049715, BC051628, BC052040, BC064078, Bcap29, Bccip, Bcl2, Bcl7b, Bend5, Bend7, Bhmt2, Bicdl1, Bin3, Bloc1s6, Bmp8b, Bmper, Bmpr1a, Brd9,
Brms1, Brwd1, Bsn, Btbd1, Btbd2, Btbd9, Btn1a1, Bud13, Bud23, C1ql3, C1qtnf6, C8g, Ca13, Ca8, Cacna1a, Cacna1e, Cacna1h, Cacna2d1, Cacna2d2, Cacnb1, Cacng7, Cadm3, Calcrl, Calhm2, Carinh,
Carmil1, Carmil3, Caskin1, Cass4, Castor2, Catsper2, Cav1, Cblc, Cbr3, Ccar1, Ccbe1, Ccdc102a, Ccdc137, Ccdc149, Ccdc158, Ccdc38, Ccdc39, Ccdc51, Ccdc57, Ccdc66, Ccdc8, Ccdc83, Ccdc86, Ccdc88a, Ccdc91,
Cckbr, Ccnd3, Ccne2, Ccnk, Ccno, Ccnq, Ccnyl1, Ccsap, Cct5, Ccz1, Cd1d2, Cd200r1, Cd274, Cd37, Cd47, Cd79a, Cdc42ep3, Cdca7l, Cdh24, Cdk14, Cds1, Celsr2, Celsr3, Cenatac, Cep104,
Cep76, Cep83os, Cerkl, Cfap119, Cfap299, Cfap418, Cfap57, Cfap68, Cfap69, Cfap74, Cftr, Chac1, Chchd10, Chd2, Chdh, Chmp6, Chn1, Chrdl1, Chrna4, Chrnb1, Chrnb2, Chrnb4, Ciao2b, Cib2, Cimip2b,
Ckap2, Cldn5, Clec2d, Clec2l, Clgn, Clic1, Clip1, Clip3, Clns1a, Clptm1l, Cltb, Cltc, Clvs2, Cmklr1, Cmklr2, Cmss1, Cmtm3, Cmtm8, Cnih2, Cnot2, Cnppd1, Cntn4, Cntn5, Cobll1, Cog8,
Col16a1, Col2a1, Col4a3, Col4a5, Col6a5, Col6a6, Col8a2, Commd3, Cop1, Cope, Cops7b, Cops9, Coq4, Cox10, Cox15, Cox20, Cox4i2, Coxfa4l3, Cplane1, Cpne2, Cpne8, Cpsf4, Cpxm1, Creb1, Creb5,
Crhr1, Crim1, Crlf2, Crlf3, Crtac1, Crtap, Crtc1, Crygb, Crygc, Crygn, Cryz, Csk, Csrp1, Ctbp1, Ctcf, Ctdnep1, Ctdsp2, Ctdspl, Ctns, Ctso, Ctxn2, Ctxnd1, Cuedc1, Cul1, Cutal,
Cutc, Cyb5r2, Cybrd1, Cyp27a1, Cyp4f16, Cyp4f17, Cyp4v3, Cyp7b1, D030025P21Rik, D17H6S53E, D430041D05Rik, D630003M21Rik, D630045J12Rik, Daam2, Dab1, Dab2ip, Daglb, Dapp1, Dcaf11, Dchs1, Ddhd2, Ddrgk1, Ddx21, Ddx25, Ddx3x,
Decr2, Degs2, Dele1, Dennd1b, Dennd3, Dennd4a, Depdc7, Deup1, Dgat2, Dhfr, Dhrs11, Dhrs4, Hrh2, Dhx30, Dhx57, Dipk1c, Diras1, Dis3l2, Disc1, Dkkl1, Dlec1, Dleu7, Dll1, Dll3, Dlst,
Dmtn, Dna2, Dnaaf8, Dnah1, Dnah7a, Dnai4, Dnaja2, Dnaja4, Dnajb14, Dnajb6, Dnajc21, Dnajc24, Dnajc27, Dnal1, Dnali1, Dnase1l1, Dnmbp, Dnttip1, Dock10, Dock7, Dock8, Dok2, Dok7, Dph3, Dpp7,
Drd2, Dsc3, Dscc1, Dstn, Dusp12, Dusp15, Dusp22, Dusp23, Dusp3, Dusp5, Dxz4, Dynlrb1, Dyrk2, E030044B06Rik, E130102H24Rik, E130304I02Rik, E530011L22Rik, Ebag9, Ebpl, Echdc1, Echdc3, Edn3, Efcab7, Efemp1, Efhd2,
Efna2, Efna5, Eftud2, Egln1, Ehhadh, Ehmt2, Eif2b5, Eif2s3y, Eif3a, Eif3c, Eif4e3, Eif4enif1, Eif4g3, Eipr1, Ell3, Eln, Elovl2, Elp5, Emc3, Emid1, Emilin2, Emsy, Enah, Enkur, Enpp4,
Entpd4, Entr1, Entrep1, Hlf, Epb41l1, Epc2, Epha5, Epha6, Epha8, Ephb4, Ephb6, Ephx4, Epm2a, Epn3, Eprn, Eral1, Erap1, Erbin, Ercc5, Eri2, Esr2, Ethe1, Eva1c, Evc2, Evpl,
Exoc2, Exoc5, Eya4, F5, Fads6, Fah, Fam114a2, Fam162a, Fam167a, Fam171b, Fam181a, Fam184b, Fam199x, Fam20c, Fam221b, Fam222b, Fam227a, Fam53b, Fam76a, Fam78a, Fam78b, Fam81a, Fancc, Fancd2, Far2,
Fars2, Fastkd2, Fastkd3, Fbln7, Fbxl15, Fbxl16, Fbxl5, Fbxl6, Fbxl8, Fbxo10, Fbxo16, Fbxo30, Fbxo39, Fbxw17, Fchsd2, Fermt2, Fgf1, Fgf10, Fgf13, Fgf15, Fgf16, Fgf2, Fgr, Fhl1, Fhl3,
Fkbp14, Fkbp1b, Fkrp, Flicr, Flt1, Fmnl1, Fmo5, Fnbp1l, Fndc3a, Fndc3b, Fndc5, Foxa1, Foxa3, Foxc1, Foxd1, Foxe1, Foxf2, Foxj2, Foxl2os, Foxl3, Foxo6, Foxr1, Fra10ac1, Frmpd1, Fsd1l,
Fuca2, Fundc2, FUT10, Fxr1, G2e3, Gabbr2, Gabrg3, Gal3st3, Galk2, Galnt13, Galnt4, Galnt6, Galnt9, Gas2, Gatc, Gatm, Gba2, Gcgr, Gchfr, Gcnt4, Gde1, Gdf10, Gdf7, Gemin2, Gemin6,
Gemin7, Gga3, Ggt7, Ghdc, Ghr, Gipc3, Gjb4, Gjd2, Gjd2os, Gkap1, Gldn, Glis1, Glp1r, Gm10190, Gm10548, Gm10640, Gm11627, Gm11837, Gm12830, Gm14164, Gm14207, Gm16675, Gm16677, Gm16796, Gm16897,
Gm19345, Gm1943, Gm19466, Gm19710, Gm20257, Gm266, Gm3336, Gm3716, Gm4262, Gm4349, Gm4890, Gm5083, Gm5113, Gm5129, Gm5134, Gm5577, Gm5617, Gm973, Gm9776, Gm9895, Gm9920, Gm9926, Gmeb1, Gmeb2, Gnai3,
Gng11, Gngt2, Gnl1, Gnmt, Gns, Golga3, Gpat3, Gpatch3, Gphn, Gpr156, Gpr162, Gpr4, Gpr68, Gpr83, Gprc5a, Gprc5c, Gprin3, Greb1, Grid1, Grid2, Grik2, Grin1os, Grip2, Grk5, Grm1,
Gsap, Gsdmd, Gsdme, Gse1, Gsn, Gstm4, Gsto1, Gstp1, Gt(ROSA)26Sor, Gtf3c2, Gtpbp3, Ngb, Gucy1a2, Gulo, H1f0, H1f10, H1f2, H1f3, H1f4, H2-Q1, H2-Q10, H3c7, Hacl2, Hadhb, Harbi1,
Hax1, Hbegf, Hdac10, Hebp2, Hectd1, Hectd2, Heg1, Helq, Helt, Hemk1, Hes5, Hes7, Hexa, Hic1, Hivep2, Hkdc1, Hmcn1, Hmx1, Hmx2, Hnf1a, Hoatz, Hopx, Hoxa11os, Hoxd9, Hps4,
Hpse, Hrk, Hs3st4, Hs6st3, Hsd17b11, Hsf4, Hspa12b, Hspa1l, Hspa4l, Hspb9, Htr4, Htr7, Htra2, Hyal2, Hycc2, Hyls1, Iba57, Ica1l, Icam1, Icam4, Icosl, Idnk, Ifi35, Ifitm1, Ifitm7,
Ifnlr1, Ift70a1, Imp3, Igfbp3, Igfbpl1, Iglon5, Ikbkb, Il11ra1, Il12rb2, Il17d, Il27ra, Il34, Il6ra, Ildr1, Ildr2, Ilk, Immt, Inpp5b, Insl3, Insm2, Insrr, Insyn2b, Ints15, Ints9, Ipo13,
Ipo8, Irag2, Irak1bp1, Irak3, Irs3, Ism1, Itga2, Itga7, Itgal, Itpa, Itpka, Jak2, Jak3, Jhy, Jpx, Kank4, Kash5, Kat2b, Kat6a, Katnal1, Kbtbd12, Kbtbd6, Kcnd1, Kcnd3, Kcng3,
Kcnh5, Kcnh7, Kcnj12, Kcnj8, Kcnk10, Kcnk12, Kcnma1, Kcnn4, Kcnq1, Kcnq3, Kcnt2, Kctd16, Kctd21, Kdelr2, Kdg4, Kdm2a, Kdm5a, Kif3b, Kifc3, Kirrel2, Kiss1r, Kiz, Klc3, Klf8, Klhdc1,
Klhl12, Klhl15, Klhl17, Klhl18, Klhl2, Klhl32, Klhl34, Krit1, Krt222, Krt7, Krt72, Krt83, Ksr2, Ky, L1cam, L3mbtl1, L3mbtl4, Lacc1, Lad1, Lag3, Lamtor5, Larp1b, Larp6, Larp7, Lats1,
Lbh, Lbx1, Lekr1, Leprotl1, Letm2, Lgr5, LHFP, Lhfpl3, Lims2, Tgs1, Lingo3, Lipt1, Lmtk3, LOC100503496, LOC666331, Loxl2, Lpar5, Lpin2, Lrfn3, Lrguk, Lrmda, Lrp12, Lrrc14, Lrrc23, Lrrc49,
Lrrc4b, Lrrc61, Lrrc75a, Lrrc8b, Lrrc8c, Lrrc8e, Lrrc9, Lrrd1, Lrrk2, Lsg1, Lsm7, Lta, Luc7l3, Lyar, Lypd6, Lypd6b, Lyrm1, Lyrm4, Lzic, Macf1, Macroh2a2, Mad2l2, Magohb, Man2a1, Maneal,
Mansc1, Map2k5, Map3k10, Map3k5, Mapk4, Mark1, Matk, Matn3, Mblac1, Mboat1, Mboat4, Mboat7, Mc5r, Mcc, Mcidas, Mcm3ap, Mcmdc2, Mcoln3, Mcur1, Me2, Med1, Med13, Med31, Med8, Meis3,
Memo1, Mettl24, Mex3b, Mfap3, Mgat4b, Mgat5b, Mia, Mib2, Micu3, Mid1, Midn, Mif4gd, Mindy4, Mir100hg, Mir1199, Mir125b-1, Mir132, Mir137, Mir17hg, Mir183, Mir1903, Mir1907, Mir1932, Mir1949, Mir1956,
Mir1967, Mir19b-1, Mir200c, Mir203, Mir219a-2, Mir22, Mir292, Mir326, Mir345, Mir363, Mir3971, Mir467f, Mir574, Mir677, Mir762, Mir9-3, Mir92-2, Mir92b, Mir99b, Mitd1, Mix23, Mixl1, Mknk1, Mlh3, Mlkl,
MLL2, Mlph, Mlst8, Mmab, Mmd2, Mme, Mmp16, Mn1, Mnmip1, Moap1, Mob3c, Mobp, Mocos, Mocs2, Mogs, Morc2b, Mospd3, Mpp3, Mpped1, Mpzl3, Mrc2, Mri1, Mroh5, Mrpl13, Mrpl32,
Mrpl54, Mrps23, Mrps34, Msi2, Mt2, Mtbp, Mtcl3, Mterf4, Mtg2, Mthfd1, Mtif2, Mtmr2, Mtrr, Mtss2, Mtus2, Muc1, Mvp, Myd88, Mylpf, Myo16, Myo19, Myo1c, Myo1h, Myog, N28178,
Naa15, Naf1, Nagk, Naglu, Nanog, Nanos3, Nat8f1, Nbeal1, Ncam2, Ncan, Ncaph, Ncbp2, Ncbp2as2, Nccrp1, Ncdn, Nck2, Nckap1, Ncstn, Ndel1, Ndor1, Ndufa11, Ndufa5, Ndufa9, Ndufaf1, Nectin1,
Neil2, Nek3, Nek5, Nek7, Nell1, Neo1, Neurl1a, Neurl1b, Nfasc, Nfatc3, Nfe2, Nfkbia, Nfs1, Ngrn, Nherf2, Niban1, Nicol1, Nip7, Nipa1, Nipal4, Nkain4, Nkrf, Nkx1-2, Nme6, Nmral1,
Nmu, Nnt, Noazfp, Nol10, Nol3, Nono, Nos3, Notch1, Noto, Nova1, Nox4, Nphs2, Npr2, Npw, Npy1r, Nr2c2, Tec, Nrep, Nrip2, Nrip3, Nrk, Nrm, Nrp1, Nrros, Nsg1,
Nsmce2, Nsrp1, Nsun3, Nsun6, Nsun7, Nt5c1a, Nt5c2, Nt5c3b, Nt5e, Nt5m, Ntn5, Nubp1, Nudcd1, Nudt8, Nudt9, Nup210, Nvl, Nxpe3, Nxph2, Oaf, Oas1c, Oasl1, Ocel1, Olfm1, Olfml2a,
Olfml2b, Olfml3, Opcml, Orai2, Osbp2, Oscp1, Osgepl1, Osmr, Osr1, Otop1, Ovol1, Oxld1, Oxnad1, P2rx4, P2rx5, P2rx7, P2ry2, P3h3, P3h4, P4ha3, Pabpc5, Pacsin1, Padi4, Pak6, Pantr1,
Panx2, Papolb, Papss2, Paqr5, Paqr7, Paqr9, Pard3, Pard6a, Parn, Parp12, Parp4, Particl, Pax7, Pcbd2, Pcdh18, Pcdha1, Pcdha10, Pcdha11, Pcdha4, Pcdha4b, Pcdha7, Pcdha9, Pcdhga10, Pcdhga2, Pcdhga4,
Pcdhga5, Pcdhga6, Pcdhgb4, Pcdhgb5, Pcdhgb6, Pcdhgb7, Pcsk6, Pcyt1a, Pdap1, Pdcd6ip, Pde11a, Pde1b, Pdgfrb, Pdk4, Pdlim4, Pds5a, Pdss1, Pear1, Penk, Pex11a, Pex13, Pex2, Pex5, Pfn1, Pgbd1,
Pgcka1, Pgpep1l, Phf19, Phip, Phka1, Phox2a, Phtf1os, Pi4ka, Pigb, Pigbos1, Pigg, Pigo, Pik3ap1, Pip4p2, Pip5kl1, Pisd, Pitx2, Pkd1l3, Pkd2l2, Pkdrej, Pkmyt1, Pla2g10, Pla2g1b, Pla2g2c, Pla2g7,
Plaat5, Plagl1, Platr21, Plau, Plbd1, Plcd1, Pld1, Pld5, Plekhd1, Plekhd1os, Plekhf1, Plekhg6, Plekhm2, Plekhm3, Plekho1, Plin2, Plppr5, Pls1, Plvap, Plxdc1, Pmaip1, Pmpca, Pnck, Pnisr, Pnma2,
Polr1c, Polr1has, Polr2d, Pon3, Pop7, Popdc1, Porcn, Pou2f2, Pou3f3, Pou4f3, Ppa1, Ppdpf, Ppig, Ppil1, Ppm1m, Ppp1r10, Ppp1r12a, Ppp1r1b, Ppp1r36, Ppp3cc, Ppp4c, Prag1, Pramel12, Prdm15, Prdm6,
Prep, Prickle2, Prima1, Prkaa1, Prkaa2, Prkag1, Prkce, Prkcq, Prkdc, Prkg2, Prmt7, Proc, Procr, Prok2, Prom2, Prorsd1, Proser1, Prpf40b, Prr13, Prr16, Prr23a3, Prrt3, Prss23, Prss48, Prss50,
Prxl2a, Prxl2b, Psma7, Psmb2, Psmb4, Psmc3ip, Psme1, Psmg4, Pstpip1, Ptcd1, Tep1, Ptger1, Ptger4, Ptges3l, Ptgis, Ptgr3, Ptp4a3, Ptpn23, Ptprd, Ptprr, Ptrh2, Ptrhd1, Purg, Pygo2, Qrfprl,
Qrich1, Qser1, Qsox1, R3hdm4, Rab10os, Rab11fip4, Rab13, Rab17, Rab19, Rab33a, Rab33b, Rab38, Rab4b, Rab9b, Rabif, Rabl2, Rad9a, Radx, Rala, Ralgps2, Ralyl, Ramac, Rap1gap, Rap1gap2, Rapgef4,
Rapgef6, Rarb, Rarg, Rarres1, Rasd1, Rasgef1c, Rasgrf2, Rassf5, Rassf6, Rb1, Rbfox3, Rbks, Rbl1, Rbm43, Rbm7, Rcan2, Rcsd1, Rdh11, Rec114, Recql4, Rel, Rela, Rell2, Reln, Ret,
Retreg1, Rexo1, Rexo4, Rexo5, Rfc4, Rfng, Rfx6, Rfx8, Rfxap, Rgl1, Rgp1, Rgs10, Rgs7, Rhbdl2, Rhbg, Rhcg, Rhd, Ric3, Rigi, Rilp, Rims4, Rassf4, Rinl, Ripply3, Rmi2,
Rnase4, Rnf11, Rnf113a1, Rnf115, Rnf146, Rnf182, Rnf20, Rnf214, Rnf227, Rnf43, Rnh1, Rnls, Robo3, Robo4, Romo1, Rpf1, Rpp21, Rps25, Rps6kb1, Rps6kc1, Rsbn1, Rspo3, Rspo4, Rtl4, Runx2,
Rusc2, Rwdd2b, Rxra, S100a1, S100a13, Sack1e, Sack1f, Sack1g, Sall1, Samd14, Samd4, Sar1a, Sar1b, Sart3, Sass6, Sav1, Sbspon, Scaf8, Scamp2, Scarna17, Sccpdh, Scml2, Scube2, Sdhaf4, Sdr39u1,
Tdh, Sec11a, Sec14l4, Sec23b, Sec24a, Sec24d, Sec31a, Sel1l3, Sema4g, Sema6a, Sema6d, Septin7, Septin9, Serpinb6a, Serping1, Serpini1, Sesn1, Sestd1, Setbp1, Setd1a, Sez6l, Aig1, Sfrp2, Sft2d2, Sgcb, Sgcd,
Sgip1, Sgk3, Sgo2b, Spp1, Sgpp2, Sgsh, Sh3bp5l, Sh3pxd2a, Sh3rf1, Sh3rf3, Shc2, Shc3, Shisa3, Shisa6, Shisa9, Sipa1l3, Sirt7, Six3os1, Six6, Skor1, Slc10a7, Slc13a3, Slc13a5, Slc15a1, Slc16a12,
Slc16a6, Slc18b1, Slc19a3, Slc1a1, Slc1a6, Slc22a21, Slc24a4, Slc25a14, Slc25a16, Slc25a24, Slc25a35, Slc25a43, Slc29a2, Slc2a10, Slc35a2, Slc35d2, Slc35f2, Slc35f3, Slc37a4, Nat2, Slc38a11, Slc39a4, Slc49a3, Slc4a1ap, Slc4a4,
Slc6a1, Slc6a11, Slc6a9, Slc7a6os, Slc7a7, Slc9a8, Slfn9, Slx4ip, Smad9, Smagp, Smarcd1, Smg6, Smim10l2a, Smim33, Smim43, Smkr1-ps, Snapc2, Snora26, Snora64, Snord1a, Snord95, Snrnp27, Snrpg, Snx14, Snx21,
Snx24, Snx6, Snx7, Snx9, Socs4, Sohlh2, Sos2, Sox12, Sox1ot, Sox7, Spaca1, Spag16, Spast, Spata7, Spats1, Speg, Spmip4, Spn, Sppl2b, Spred3, Spryd3, Spsb2, Spsb4, Sptlc1, Sqor,
Sqstm1, Srcin1, Srgap1, Srp68, Srr, Srrd, Srrt, Srsf6, Ss18l1, Ssc4d, Ssh2, Ssr2, Sstr4, St6gal2, St6galnac2, St8sia1, St8sia5, Stac, Stam, Stam2, Stamos, Stat5b, Steap1, Stk16, Stk26,
Stk31, Stox1, Stox2, Stpg2, Stpg4, Stx12, Stx4a, Stxbp5, Sulf1, Sun3, Suox, Supt20, Supt3, Surf1, Surf2, Syk, Syna, Synpo2, Syt15, Syt16, Syt2, Syt3, Szt2, T2, Tacc3,
Taf11, Taf15, Taf2, Taf6, Tagln, Tal2, Tanc2, Taok1, Tapt1, Tbc1d1, Tbc1d25, Tbc1d9b, Tbck, Tbk1, Tbl3, Tcea2, Tcf20, Tcf25, Tcf7l1, Tcp11l1, Tdrd5, Tead3, Tefm, Tekt1, Tex14,
Tex264, Tex9, Tfip11, Tgfb3, Tgfbi, Tgfbrap1, Thap7, Thbs1, Thbs3, Thg1l, Thoc6, Thrb, Thsd1, Tiam2, Timmdc1, Timp2, Tk1, Tkfc, Tlcd1, Tlcd2, Tlcd3a, Tm6sf2, Tmco1, Tmed1, Tmed10,
Tmem106c, Tmem117, Tmem126a, Tmem128, Tmem139, Tmem145, Tmem151a, Tmem151b, Tmem154, Tmem168, Tmem170b, Tmem178, Tmem185b, Tmem203, Tmem222, Tmem235, Tmem237, Tmem242, Tmem37, Tmem38a, Tmem44, Tmem50a, Tmem51, Tmem51os1, Tmem63a,
Tmem63c, Tmem68, Tmem79, Tmem91, Tmem95, Tmem9b, Tmie, Tmod1, Tmprss12, Tmsb15b2, Tmub1, Tnfaip6, Tnfaip8l3, Tnfrsf25, Tnk1, Tnpo3, Tomm20l, Tomm6os, Topaz1, Tox, Tox4, Tpm2, Tprkb, Trabd, Tradd,
Trak1, Trappc4, Trf, Triap1, Tril, Trim2, Trim50, Trim56, Trim59, Trim62, Trim63, Triml2, Trip12, Trip13, Trip6, Trmo, Trmt112, Trmt2b, Trmt44, Trmt61a, Trp53inp2, Trpm6, Trpv4, Trrap, Tsen2,
Tsen34, Tsg101, Tshr, Tsnaxip1, Tspan2os, Tspyl3, Ttc28, Ttc33, Ttc38, Ttc8, Ttc9, Ttll7, Ttll9, Ttpa, Tubb2a, Tubgcp3, Tulp4, Tusc3, Tyw5, Uba2, Ube2e2, Ube2e3, Ube2l6, Ubl4a, Ublcp1,
Ubxn10, Ucp1, Ufd1, Ugcg, Uggt2, Ulk3, Ulk4, Ung, Upb1, Upf3a, Upk2, Urah, Uros, Usb1, Ush1g, Usp13, Usp18, Usp21, Usp4, Usp44, Vamp4, Vars2, Vaultrc5, Vax2os, Vcan,
Vdac1, Vdac2, Vegfc, Vgll2, Vipr2, Vma22, Vmac, Vps13b, Vps16, Vps25, Vps26c, Vps37a, Vstm2l, Vti1b, Wars1, Wasf3, Washc2, Wdfy3, Wdpcp, Wdr25, Wdr55, Wdr6, Wdr74, Wdr83, Wipf1,
Wnt10a, Wnt10b, Wnt2, Wnt4, Wwp2, Xk, Xkr7, Xpnpep3, Xpo7, Rad51, Xrcc5, Xrra1, Xylt1, Yipf1, Yipf2, Yipf3, Ykt6, Ypel4, Yrdc, Ywhaq, Zbed3, Zbtb14, Zbtb41, Zbtb47, Zbtb49,
Zbtb6, Zbtb7c, Zc3h12d, Zc3h7a, Zc3hav1, Zcchc14, Zcchc4, Zdhhc14, Zdhhc17, Zdhhc2, Zdhhc7, Zdhhc8, Zer1, Zfhx3, Zfp1, Zfp1006, Zfp110, Zfp114, Zfp119a, Zfp133-ps, Zfp266, Zfp286, Zfp3, Zfp324, Zfp37,
Zfp385a, Zfp385b, Zfp389, Zfp407, Zfp410, Zfp414, Zfp426, Zfp446, Zfp454, Zfp459, Zfp472, Zfp512b, Zfp53, Zfp54, Zfp558, Zfp560, Zfp57, Zfp575, Zfp59, Zfp607b, Zfp618, Zfp641, Zfp653, Zfp747l1, Zfp764,
Zfp780b, Zfp783, Zfp786, Zfp787, Zfp800, Zfp808, Zfp809, Zfp81, Zfp820, Zfp873, Zfp9, Zfp942, Zfp946, Zfp948, Zmat3, Zmat4, Zmynd12, Znhit1, Zpbp, Zpbp2, Zswim5, Zswim8, Zyg11a

Gene list: H3K9ac ES-Bruce4 mm9
